regulation of T cell mediated immune response to tumor cell
Mus musculus, Gene Ontology annotations

Any process that modulates the frequency, rate, or extent of a T cell mediated immune response to tumor cell.

Identifier: GO:0002840
Synonyms: regulation of T cell mediated immune response to tumour cell; regulation of T lymphocyte mediated immune response to tumor cell; regulation of T-cell mediated immune response to tumor cell; regulation of T-lymphocyte mediated immune response to tumor cell
Parent terms: is a regulation of T cell mediated immunity; is a regulation of immune response to tumor cell
Regulates: regulates T cell mediated immune response to tumor cell
Child terms with annotated genes: negative regulation of T cell mediated immune response to tumor cell (15); positive regulation of T cell mediated immune response to tumor cell (9); regulation of T cell tolerance induction to tumor cell (2); regulation of T cell mediated cytotoxicity directed against tumor cell target (3)
Aspect: biological process
Evidence codes: IDA direct assay

Genes annotated directly (1):
- Hmgb1 (high mobility group box 1): involved in, IDA PMID:23108142

Further genes annotated to more specific terms (21):
4930438A08Rik, Ahr, Btla, Cd24a, Cd274, Fbxo38, Hspd1, Il4i1, Klhl22, Lag3, Lao1, Mapk3, Mr1, Muc4, Pdcd1, Prkaa1, Slc22a13, Tnfrsf14, Ufl1, Usp5, Ywhag
